NR3C1 (part 1 of 2)
Homo sapiens, Harmonizome dataset ENCODE Transcription Factor Targets

nuclear receptor subfamily 3, group C, member 1 (glucocorticoid receptor). This gene encodes glucocorticoid receptor, which can function both as a transcription factor that binds to glucocorticoid response elements in the promoters of glucocorticoid responsive genes to activate their transcription, and as a regulator of other transcription factors. This receptor is typically found in the cytoplasm, but upon ligand binding, is transported into the nucleus. It is involved in inflammatory responses, cellular proliferation, and differentiation in target tissues. Mutations in this gene are associated with generalized glucocorticoid resistance. Alternative splicing of this gene results in transcript variants encoding either the same or different isoforms. Additional isoforms resulting from the use of alternate in-frame translation initiation sites have also been described, and shown to be functional, displaying diverse cytoplasm-to-nucleus trafficking patterns and distinct transcriptional activities (PMID:15866175). [provided by RefSeq, Feb 2011] (NCBI Entrez Gene Database, 2908)

Link: http://www.ncbi.nlm.nih.gov/gene/2908
Set type: transcription factor
Association: target gene-transcription factor associations by binding of transcription factor near transcription start site of gene
Measurement: transcription factor DNA-binding by ChIP-seq

Genes (4103):
AAAS, AAGAB, AAMDC, AAR2, AARS2, AASDH, AASS, ABCA1, ABCA15P, ABCA17P, ABCA3, ABCB10, ABCB6, ABCC2, ABCC3, ABCD1, ABCD3, ABCG1, ABHD12, ABHD15, ABHD3, ABHD8, ABI2, ABLIM1, ABTB2,
ACAD10, ACADSB, ACADVL, ACBD4, ACBD5, ACBD6, ACD, ACKR1, ACMSD, ACO2, ACOT1, ACOX1, ACOX2, ACOX3, ACSF3, ACSL3, ACTB, ACTBL2, ACTG1, ACTN4, ACTR10, ACTR1B, ACTR3B, ACVR1, ADAM17,
ADAMTS10, ADAMTS8, ADAT3, ADCK5, ADGRB2, ADGRF1, ADGRF4, ADGRG6, ADGRL1, ADIG, ADIPOR2, ADM, ADNP, ADORA2B, ADPGK, ADPRH, ADPRS, ADRA1B, ADRA1D, ADRB1, ADRM1, ADSS1, AEBP2, AEN, AFAP1L2,
AFF1, AFF4, AGAP11, AGGF1, AGK, AGMO, AGO2, AGPAT2, AGR2, AGR3, AGRP, AGTPBP1, AHDC1, AHI1, AHI1-DT, AHNAK, AHNAK2, AHRR, AIMP1, AK7, AK8, AKAP10, AKIRIN1, AKR1B1, AKR1B10,
AKR1C1, AKR1C2, AKT1S1, ALCAM, ALDH1L1, ALDH3A1, ALDH3A2, ALDH3B1, ALG10, ALG5, ALKBH2, ALKBH3, ALOX5AP, ALPP, ALS2CL, ALYREF, AMDHD2, AMIGO2, AMMECR1L, AMN1, AMOTL1, AMOTL2, ANAPC11, ANAPC13, ANAPC2,
ANAPC4, ANGEL1, ANGPTL4, ANKAR, ANKFY1, ANKH, ANKHD1, ANKHD1-EIF4EBP3, ANKLE2, ANKRD1, ANKRD10, ANKRD11, ANKRD13B, ANKRD18A, ANKRD2, ANKRD20A1, ANKRD20A2P, ANKRD20A3P, ANKRD20A4P, ANKRD20A8P, ANKRD22, ANKRD27, ANKRD33B, ANKRD36, ANKRD36B,
ANKRD40, ANKRD46, ANKRD50, ANKUB1, ANLN, ANO6, ANO8, ANP32A, ANP32B, ANPEP, ANTKMT, ANXA1, ANXA11, ANXA2, ANXA4, ANXA5, ANXA8, ANXA8L1, AP1G1, AP2B1, AP3S1, AP3S2, AP4B1, AP4E1, AP4M1,
AP5S1, APAF1, APBB2, APEX1, API5, APIP, APOD, APOH, APOL1, APOLD1, APOM, APPL2, APRT, APTX, AQP5, ARAF, ARC, AREG, ARF3, ARF4, ARFGAP2, ARFRP1, ARHGAP1, ARHGAP11A, ARHGAP11B,
ARHGAP22, ARHGAP24, ARHGAP39, ARHGAP4, ARHGAP45, ARHGAP5, ARHGAP5-AS1, ARHGAP9, ARHGDIB, ARHGEF11, ARHGEF12, ARHGEF17, ARHGEF19, ARHGEF26, ARHGEF26-AS1, ARHGEF39, ARID1A, ARID1B, ARID2, ARIH1, ARL1, ARL14, ARL15, ARL4A, ARL5A,
ARL8B, ARMC5, ARMC8, ARPC3, ARRDC1, ARRDC2, ARRDC3, ARSD, ARSJ, ARSL, ART1, ART4, ASAP1, ASAP2, ASB5, ASB7, ASB9, ASCC2, ASIC4, ASMT, ASS1, ASXL1, ATAD2B, ATAD3A, ATE1,
ATF1, ATF2, ATF4, ATF6, ATF7, ATF7IP, ATG101, ATG12, ATG13, ATG14, ATG3, ATG4B, ATL1, ATL2, ATL3, ATP11B, ATP1A1, ATP1A1-AS1, ATP1B3, ATP2A2, ATP2B4, ATP4A, ATP5F1D, ATP5MC3, ATP5MF,
ATP5MF-PTCD1, ATP6V0A2, ATP6V0D1, ATP8B3, ATPAF1, ATPAF2, ATR, ATRN, ATXN1, ATXN1L, ATXN2, ATXN7L1, ATXN7L2, ATXN7L3, AUP1, AURKA, AURKAIP1, AVPI1, AXL, AZI2, B3GALNT2, B3GALT4, B3GALT5-AS1, B3GAT3, B3GLCT,
B3GNT3, B3GNT5, B3GNT6, B4GALT1, B4GALT7, BABAM2, BACC1, BAG3, BAG5, BAIAP2L2, BANF1, BANP, BAP1, BASP1, BASP1-AS1, BAX, BAZ1B, BAZ2B, BBC3, BBS1, BCAP29, BCAP31, BCAR1, BCAT2, BCL2L1,
BCL2L11, BCL2L13, BCL3, BCL7B, BCL9L, BCRP3, BDKRB2, BDP1, BEGAIN, BEST4, BFAR, BFSP1, BHLHE40, BICC1, BICD1, BICDL2, BICRA, BIRC2, BIRC3, BIRC5, BIRC6, BLCAP, BLOC1S1, BLOC1S1-RDH5, BLOC1S3,
BLOC1S5, BLOC1S5-TXNDC5, BLTP3B, BMAL1, BMF, BMI1, BMPR1B, BMS1P1, BNC1, BNC2, BOD1L1, BOLA2, BOLA2B, BORCS5, BORCS8, BORCS8-MEF2B, BPIFA4P, BPNT1, BPTF, BRAF, BRAP, BRD10, BRD3OS, BRD4, BRD7,
BRF1, BRIX1, BRMS1L, BRPF1, BRWD1, BRWD1-AS1, BSDC1, BTBD10, BTBD19, BTD, BTG1, BUD31, C11orf68, C11orf71, C11orf86, C11orf91, C12orf76, C14orf132, C15orf62, C17orf58, C19orf33, C19orf47, C19orf48P, C19orf53, C1D,
C1orf159, C1orf174, C1orf216, C1orf226, C1QTNF8, C1R, C1RL, C1RL-AS1, C1S, C2CD5, C2orf76, C3, C3orf38, C4BPB, C4orf36, C4orf46, C4orf51, C5AR1, C5orf15, C6orf132, C6orf52, C6orf89, C7orf25, C8G, C8orf33,
C8orf58, C8orf82, C9orf43, C9orf72, CA12, CA6, CA9, CABLES2, CACNA1H, CACNG6, CACTIN, CAD, CADM1, CALD1, CALM1, CALM2, CAMKK1, CAMKMT, CAMLG, CAPN2, CAPN7, CAPN8, CAPNS1, CAPRIN1, CARINH,
CARS1, CASC3, CASD1, CASP7, CASP9, CASTOR1, CASTOR2, CASTOR3P, CATIP, CATSPERG, CAV1, CAV2, CAVIN2, CBLC, CBX3, CBX4, CBX8, CCAR2, CCDC106, CCDC107, CCDC121, CCDC124, CCDC144A, CCDC144BP, CCDC144CP,
CCDC148, CCDC159, CCDC171, CCDC174, CCDC24, CCDC33, CCDC47, CCDC57, CCDC59, CCDC6, CCDC68, CCDC71L, CCDC77, CCDC80, CCDC85B, CCDC85C, CCDC86, CCDC9, CCDC92, CCDC97, CCDC9B, CCL2, CCM2, CCN1, CCN2,
CCN5, CCND1, CCNE1, CCNG1, CCNG2, CCNH, CCNK, CCNL1, CCNT1, CCT4, CCT8, CD109, CD14, CD151, CD248, CD300C, CD302, CD38, CD55, CD63, CD82, CD99P1, CDA, CDADC1, CDC27,
CDC37L1, CDC42, CDC42BPA, CDC42BPG, CDC42EP3, CDC42EP4, CDC42SE1, CDC7, CDC73, CDCA2, CDCA3, CDH16, CDH5, CDIP1, CDK12, CDK15, CDK2AP1, CDK4, CDK5, CDK5RAP2, CDK5RAP3, CDK6, CDK9, CDKL3, CDKN1A,
CDS1, CEACAM1, CEBPB, CEBPD, CECR7, CELF1, CELSR1, CELSR3, CENPL, CENPT, CENPU, CEP120, CEP350, CEP55, CEP57, CEP63, CEP76, CEP85L, CEP95, CERS6, CES1, CES1P1, CES2, CETN2, CFAP20,
CFL1, CFL2, CFLAR, CGB1, CGB5, CGB8, CGGBP1, CGN, CGRRF1, CHAMP1, CHCHD4, CHCHD7, CHD1L, CHD3, CHD6, CHD8, CHD9, CHIC2, CHKA, CHMP1B, CHMP4A, CHMP4B, CHRFAM7A, CHST11, CHST14,
CHST3, CHST7, CHTF8, CHTOP, CIAO2B, CIAO3, CIAPIN1, CIART, CIC, CIDEC, CIDECP1, CIMAP1A, CIMAP1B, CIMAP1D, CIMIP5, CIPC, CISD3, CITED2, CKB, CKS1B, CKS2, CLCF1, CLCN6, CLCN7, CLDN16,
CLDN4, CLDN7, CLEC16A, CLHC1, CLIC3, CLIC4, CLIP1, CLPSL1, CLPSL2, CLTB, CLTC, CLUH, CMIP, CMTM3, CNEP1R1, CNKSR3, CNNM3, CNOT12, CNOT6, CNOT7, CNPY2, CNTD1, CNTLN, CNTNAP3, CNTNAP3B,
COA3, COA6, COA8, COASY, COL12A1, COL14A1, COL6A4P1, COL7A1, COMMD2, COMMD4, COMT, COMTD1, COPS3, COPS5, COPS6, COPS7B, COPS8, COPS9, COQ8B, COQ9, CORO1C, COTL1, COX11, COX14, COX17,
COX20, COX5A, COX7A2L, COXFA4, CP, CPB2, CPEB2, CPNE1, CPNE8, CPPED1, CPSF1, CPSF3, CRACR2B, CRADD, CREB1, CREB3, CREB3L2, CREB3L4, CREBL2, CREBRF, CREM, CRIM1, CRIP2, CRIPTO, CRISPLD1,
CRK, CRKL, CRLF2, CRY2, CRYAB, CRYBG2, CRYZ, CRYZL1, CS, CSAD, CSDE1, CSF3, CSK, CSNK1A1, CSNK1A1L, CSNK1D, CSNK1G2, CSPP1, CSRNP1, CST3, CST6, CSTF1, CT62, CTBP1, CTBP1-DT,
CTBP2, CTCF, CTDNEP1, CTDSP1, CTDSP2, CTDSPL, CTIF, CTNNA1, CTNNA3, CTNNB1, CTNND1, CTNS, CTPS1, CTR9, CTRB2, CTSA, CTSD, CTU2, CUEDC1, CUL3, CUL4A, CUX1, CWC25, CXADR, CXCL2,
CXCL5, CXCL8, CXXC1, CXXC4, CYB5D2, CYBA, CYCS, CYCSP52, CYLD, CYP1B1, CYP24A1, CYP27A1, CYP2A6, CYP2A7, CYP2B6, CYP2B7P, CYP2C9, CYP2D6, CYP3A43, CYP4F11, CYP4F12, CYP4F3, CYP51A1, CYREN, CYTH3,
CYTIP, CYTOR, DAB2, DAG1, DAGLB, DAPK1, DARS1, DARS2, DAW1, DAZAP1, DBF4, DBI, DCAF10, DCAF12L1, DCAF13, DCAF17, DCAF6, DCBLD2, DCDC1, DCK, DCLK2, DCLRE1B, DCP1A, DCST1, DCST2,
DCTN1, DCTN6, DDAH1, DDB2, DDHD2, DDIT3, DDIT4, DDOST, DDTL, DDX1, DDX11L1, DDX11L10, DDX11L9, DDX12P, DDX17, DDX19A, DDX27, DDX28, DDX3X, DDX41, DDX42, DDX5, DDX51, DDX55, DDX59,
DECR1, DEDD, DEFB124, DEGS1, DEK, DELE1, DENND1B, DENND3, DENND5B, DENR, DEXI, DGCR8, DGKH, DGLUCY, DGUOK, DHDDS, DHRS1, DHRS12, DHRS13, DHRS3, DHRS7, DHRSX, DHX36, DHX8, DHX9,
DIAPH1, DIP2C-AS1, DIPK1B, DIRC1, DIS3L2, DISC1, DIXDC1, DKFZP434J0226, DKK1, DLG4, DMAP1, DMC1, DMTF1, DMTN, DNAAF10, DNAAF19, DNAAF5, DNAJA3, DNAJB1, DNAJB12, DNAJB2, DNAJB3P, DNAJC11, DNAJC16, DNAJC22,
DNAJC25, DNAJC25-GNG10, DNAJC27, DNAJC27-AS1, DNAJC5B, DNAJC9, DNAJC9-AS1, DNHD1, DNLZ, DNM1L, DNM1P41, DNMBP-AS1, DNMT3B, DOCK5, DOK7, DOT1L, DPEP1, DPF1, DPH3, DPH6, DPH7, DPM2, DPP3, DPP7, DPP8,
DPY19L1, DPY19L3, DPY19L4, DPYSL5, DR1, DRAP1, DRC4, DRC8, DRG1, DRG2, DSN1, DSP, DST, DSTN, DSTNP2, DTWD1, DTX2, DTYMK, DUS1L, DUS2, DUSP1, DUSP14, DUSP16, DUSP23, DUSP4,
DUSP5, DUSP6, DVL2, DYNC1H1, DYNC1LI2, DYNC2I1, DYNC2I2, DYNLL1, DYNLT4, DYRK1A, DYRK2, DZANK1, E2F3, E2F5, E2F6, EARS2, EBAG9, EBI3, ECD, ECH1, ECHS1, ECI1, ECPAS, EDC3, EDN2,
EDN3, EEF1A1, EEF1AKMT2, EEF1D, EEF2, EEF2K, EEIG2, EEPD1, EFCAB7, EFEMP2, EFNA1, EFNA3, EFR3A, EFTUD2, EGFR, EGLN1, EGLN2, EHBP1, EHD1, EID3, EIF1, EIF1AD, EIF2AK3, EIF2B1, EIF2B4,
EIF2D, EIF2S3, EIF3CL, EIF3K, EIF4A1, EIF4A3, EIF4B, EIF4E, EIF4ENIF1, EIF4G1, EIF4H, EIF5, EIF5A2, ELANE, ELAVL2, ELAVL3, ELF3, ELFN2, ELK3, ELK4, ELL2, ELOB, ELOC, ELOVL2, ELP5,
EMC1, EMC3, EMC4, EMC6, EMC7, EMD, EMG1, EML2, EML6, EMP1, ENAH, ENO1, ENO1-AS1, ENO3, ENO4, ENOPH1, ENTPD2, ENTR1, EOLA2, EP300, EP400, EPB41, EPB41L4A-AS1, EPB41L4B, EPC1,
EPC2, EPDR1, EPHA2, EPM2A, EPN1, EPN2, EPN3, EPS8, EPS8L1, EPS8L2, ERBIN, ERC1, ERCC1, ERCC5, ERCC6L2, ERCC6L2-AS1, ERF, ERGIC1, ERGIC2, ERLIN2, ERLN, ERMAP, ERP44, ERRFI1, ESPN,
ESRP2, ESYT2, ETAA1, ETFA, ETFDH, ETNK1, ETNK2, ETV4, ETV5, EVA1A, EVA1C, EWSR1, EXD3, EXOC2, EXOC8, EXOSC4, EXOSC6, EXOSC8, EXT1, EZH2, EZR, F2, F2RL1, F5, FA2H,
FABP5P3, FADS1, FADS2, FAM107A, FAM114A2, FAM131A, FAM131C, FAM133B, FAM13B, FAM149B1, FAM151A, FAM168A, FAM174B, FAM174C, FAM186A, FAM199X, FAM201A, FAM20B, FAM222A, FAM223A, FAM223B, FAM227B, FAM234A, FAM27B, FAM27C,
FAM30A, FAM50B, FAM53B, FAM53C, FAM76B, FAM86B1, FAM86B2, FAM86C2P, FAM86DP, FAN1, FANCD2, FANCI, FARP1, FARP2, FARS2, FARSA, FASN, FASTKD5, FAU, FBN2, FBXL16, FBXL18, FBXL19, FBXL19-AS1, FBXL20,
FBXL22, FBXL9P, FBXO17, FBXO22, FBXO24, FBXO31, FBXO34, FBXO36, FBXO45, FBXO7, FBXW2, FBXW5, FCGBP, FCHSD2, FEM1B, FER1L6-AS1, FGA, FGF18, FGF7P3, FGF7P6, FGFR4, FGL1, FHIP2A, FIBP, FIGN,
FILIP1, FITM2, FIZ1, FKBP10, FKBP11, FKBP1B, FKBP4, FKBP5, FKBP9, FLJ30679, FLJ33534, FLJ36000, FLJ42351, FLJ43681, FLJ44511, FLRT2, FMN1, FN1, FNDC11, FNDC3B, FNDC8, FNTA, FOS, FOSB, FOSL2,
FOXA2, FOXJ3, FOXK1, FOXK2, FOXN2, FOXO3, FRA10AC1, FRAT1, FRAT2, FRK, FRMD3, FRS2, FSCN1, FSIP1, FSTL3, FTL, FTO, FUNDC2, FUS, FUT4, FUT5, FUT8, FXYD3, FYB2, FZD1,
FZD5, FZD6, FZD7, G3BP1, G6PC3, GAA, GABARAP, GABARAPL1, GABPB1, GABPB1-IT1, GABPB2, GABRA5, GADD45A, GADD45B, GADD45GIP1, GAL3ST3, GALE, GALK1, GALNS, GALNT13, GALNT18, GALNT2, GALNT7, GAMT, GAPDH,
GAPDHS, GARS1, GAS2L1, GAS5, GATC, GATD3, GBA1, GBA1LP, GBE1, GBF1, GCC2, GCFC2, GCGR, GCN1, GEMIN5, GEMIN7, GET4, GFM2, GGA1, GGA3, GGNBP2, GGT1, GGT5, GGTLC2, GHITM,
GID4, GIPC1, GIT1, GJB3, GJD3, GKN2, GLA, GLDC, GLI4, GLIS3, GLOD4, GLRX, GLUD1, GLUL, GMEB2, GMPS, GNAI1, GNAL, GNB1, GNB2, GNG11, GNMT, GNPDA1, GNPTG, GNS,
GOLGA1, GOLGA5, GOLGA6A, GOLGA6B, GOLIM4, GOLM2, GOLPH3, GORASP2, GOSR2, GOT1, GPAM, GPAT3, GPAT4, GPATCH1, GPATCH4, GPBP1, GPC1, GPCPD1, GPD1L, GPIHBP1, GPN1, GPR107, GPR153, GPR157, GPR15LG,
GPR161, GPR39, GPR87, GPRC5A, GPRC5C, GPRIN2, GPS2, GPX4, GRAMD1A, GRB10, GRB14, GRHL2, GRHPR, GRIN2D, GRK5, GRN, GSAP, GSDMD, GSDME, GSE1, GSG1, GSPT1, GSR, GSTCD, GSTO1,
GTF2B, GTF2H1, GTF2H2, GTF2H2B, GTF2H2C, GTF2H2C_2, GTF2H3, GTF2I, GTF2IP1, GTF2IRD2, GTF2IRD2B, GTF3C2, GTPBP3, GTPBP4, GUCA1A, GUCA2A, GULP1, GUSB, GUSBP1, GUSBP15, GUSBP2, GUSBP3, GUSBP4, GXYLT1, GYS1,
H1-0, H1-10, H1-10-AS1, H1-2, H1-3, H1-4, H2AC11, H2AC13, H2AC14, H2AC15, H2AC18, H2AC19, H2AC20, H2AC21, H2AC4, H2BC11, H2BC13, H2BC14, H2BC15, H2BC18, H2BC20P, H2BC21, H2BC5, H2BP1, H3-3A,
H3C10, H3C13, H3C14, H3C15, H3C2, H3P6, H4C11, H4C14, H4C15, H4C16, H4C2, H4C3, H4C4, H4C5, H4C8, HACD1, HACD2, HACL1, HADHA, HADHB, HAL, HARBI1, HARS1, HARS2, HAS2,
HAUS2, HAUS6, HAVCR1, HBP1, HCAR1, HCFC1, HCFC2, HCG11, HDAC2, HDAC4, HDAC7, HDGF, HDHD5-AS1, HDLBP, HECTD1, HECTD3, HECTD4, HEG1, HELZ, HELZ2, HERC2, HERC2P2, HERC2P3, HERC4, HES1,
HES2, HES4, HES7, HEXA, HEXA-AS1, HEXD, HEXIM1, HEXIM2, HFE, HGD, HGH1, HHIPL2, HIC2, HID1, HIF1A, HILPDA, HINFP, HIP1, HIPK1, HIPK2, HIPK3, HIRA, HIVEP1, HLF, HLTF,
HMBOX1, HMGA2, HMGB1, HMGCS1, HMGXB3, HMGXB4, HMOX1, HNF1A, HNRNPA0, HNRNPA2B1, HNRNPA3, HNRNPD, HNRNPDL, HNRNPH2, HNRNPH3, HNRNPK, HNRNPL, HNRNPR, HNRNPU, HNRNPUL1, HOGA1, HOMER3, HORMAD2, HOXA4, HOXB4,
HOXB6, HOXC4, HOXC5, HOXC6, HP1BP3, HPCAL1, HPD, HPF1, HPGD, HPN, HPS1, HPS3, HPS4, HPS5, HRCT1, HRH1, HS1BP3, HS3ST1, HSD17B11, HSD17B4, HSD3B7, HSP90AA1, HSPA5, HSPA6, HSPA7,
HSPA8, HSPA9, HSPB1, HSPB2, HSPB2-C11orf52, HSPB3, HSPBP1, HSPD1, HSPE1, HSPE1-MOB4, HSPG2, HSPH1, HTATIP2, HTATSF1, HTR1D, HTRA2, HUS1, HUWE1, ICE1, ICE2, ID1, ID2, IDH1, IDH3B, IER3,
IER5, IFNGR1, IFRD1, IFT38, IFT46, IFT56, IFT80, IGF1R, IGF2BP1, IGF2BP2, IGF2BP3, IGF2R, IGFBP1, IGFBP4, IGFBP6, IGFN1, IGSF3, IGSF9, IKBIP, IKBKG, IKZF5, IL13RA1, IL15, IL17RC, IL1R2,
IL20RB, IL22RA1, IL24, IL27, IL6R, IL6ST, INF2, ING2, ING4, ING5, INHBB, INO80, INO80B, INO80B-WBP1, INO80C, INO80D, INPP1, INPP5A, INPP5F, INSIG1, INSL4, INTS1, INTS10, INTS12, INTS14,
INTS15, INTS2, INTS3, INTS6, INTS9, INVS, IP6K3, IPO11, IPO13, IPO4, IQCE, IQCH, IQCN, IQSEC3, IRAK3, IREB2, IRF2, IRF2BP2, IRF2BPL, IRGQ, IRS1, IRS2, ISG20, ISG20L2, IST1,
ITGAV, ITGB1, ITGB1BP1, ITGB2, ITGB3BP, ITGB5, ITGB8, ITGBL1, ITPKC, ITPR2, ITPRID2, ITSN1, ITSN2, IVNS1ABP, IZUMO1, JADE1, JADE2, JAG1, JDP2, JKAMP, JMJD6, JMJD8, JOSD1, JOSD2, JPH1,
JPH2, JPH4, JRK, JUNB, JUND, KANK2, KANSL1L, KANSL3, KAT6A, KAT7, KAT8, KAZALD1, KBTBD2, KBTBD4, KCMF1, KCNF1, KCNG1, KCNH1, KCNH2, KCNJ12, KCNJ16, KCNJ4, KCNK15, KCNQ1OT1, KCTD15,
KCTD18, KCTD20, KCTD21, KCTD3, KCTD5, KCTD9, KDF1, KDM1A, KDM2A, KDM3A, KDM3B, KDM4C, KDM5A, KDM6A, KDR, KDSR, KEAP1, KHDC4, KHK, KIAA0232, KIAA0319L, KIAA0825, KIAA1143, KIF15, KIF16B,
KIF19, KIF21A, KIF27, KIFC3, KIR2DS4, KLB, KLC4, KLF10, KLF13, KLF15, KLF16, KLF3, KLF4, KLF5, KLF6, KLF7, KLF9, KLHDC2, KLHDC7A, KLHL12, KLHL15, KLHL17, KLHL33, KLHL36, KLHL4,
KLHL5, KLLN, KLRC2, KLRC3, KMT2A, KMT2C, KMT2D, KMT2E, KMT5A, KMT5B, KNTC1, KPNA1, KPNA2, KPNA3, KPNA7, KPNB1, KPTN, KRT13, KRT17, KRT18, KRT23, KRT36, KRT5, KRT6A, KRT7,
KRT8, KRT80, KRTAP2-1, KRTAP2-2, KRTAP2-4, KRTAP4-12, KRTDAP, KSR1, L3HYPDH, LACTB, LACTB2, LAMB1, LAMB2, LAMB3, LAMP1, LAMTOR1, LAMTOR2, LAMTOR5, LANCL2, LARGE2, LARP4, LASP1, LATS2, LCN12, LCN2,
LCN8, LCN9, LCNL1, LCOR, LDAH, LDHA, LDHB, LDLR, LEKR1, LEMD2, LENG8, LENG9, LETMD1, LGI3, LGI4, LHFPL2, LIAS, LIMD1, LIN54, LINC00111, LINC00112, LINC00114, LINC00240, LINC00242, LINC00265,
LINC00273, LINC00313, LINC00336, LINC00469, LINC00473, LINC00474, LINC00479, LINC00482, LINC00511, LINC00525, LINC00862, LINC01465, LINC01547, LINC01559, LINC02870, LINC02897, LINC02913, LINC03040, LINC03042, LINC03122, LINGO1, LINS1, LIPG, LIX1, LMNA,
LMNB1, LMNTD1, LMTK3, LNPEP, LNX1, LNX2, LOC100093631, LOC100126784, LOC100128164, LOC100128531, LOC100128714, LOC100129617, LOC100130417, LOC100130880, LOC100130950, LOC100131496, LOC100131564, LOC100131691, LOC100132146, LOC100132352, LOC100132356, LOC100133091, LOC100133286, LOC100286922, LOC100287036,
LOC100287042, LOC100288069, LOC100288842, LOC100288911, LOC100289230, LOC100289561, LOC100499194, LOC100505549, LOC100505716, LOC100506023, LOC100506083, LOC100506688, LOC100506746, LOC100506844, LOC100506990, LOC100507091, LOC100507217, LOC100507250, LOC100507557, LOC100507564, LOC100507634, LOC100507651, LOC100630918, LOC100630923, LOC143666,
LOC145783, LOC145837, LOC148696, LOC220729, LOC283335, LOC284344, LOC285074, LOC285629, LOC286059, LOC286190, LOC344967, LOC374443, LOC388242, LOC389247, LOC389765, LOC399715, LOC400548, LOC439994, LOC440028, LOC440300, LOC613038, LOC642361, LOC642846, LOC643441, LOC643770,
LOC644656, LOC645166, LOC645513, LOC646743, LOC646862, LOC646903, LOC647323, LOC648691, LOC648987, LOC653486, LOC728743, LOC729970, LOH12CR2, LOXL4, LPAR1, LPIN1, LPP, LPP-AS2, LRATD2, LRCH4, LRFN4, LRP12, LRP6, LRR1, LRRC1,
LRRC24, LRRC25, LRRC27, LRRC37A3, LRRC40, LRRC41, LRRC57, LRRC59, LRRFIP2, LRRK1, LRRK2, LRSAM1, LSG1, LSM14A, LSM14B, LSP1, LTAP1, LTBP2, LTBP3, LTBR, LTO1, LUC7L3, LURAP1L, LY6K, LYRM4,
LYRM7, LZIC, MAB21L3, MAB21L4, MACROH2A1, MAD1L1, MADD, MAF1, MAFA, MAFF, MAGI1, MAGI3, MAGOH, MAGOHB, MAK16, MALAT1, MALSU1, MAML3, MAN1A2, MAN2C1, MAP1B, MAP1LC3B, MAP2K1, MAP2K2, MAP3K11,
MAP3K20, MAP3K6, MAP3K7, MAP3K8, MAP4K1, MAP4K5, MAP7, MAP7D1, MAPK11, MAPK12, MAPK1IP1L, MAPK6, MAPK8IP3, MAPKAPK5, MAPKAPK5-AS1, MARCHF6, MARCHF7, MARCHF8, MARCKS, MARCKSL1, MAT2A, MATCAP2, MATN3, MAZ, MB,
MBD5, MBD6, MBLAC2, MBNL2, MC1R, MCM7, MCMBP, MCOLN1, MDC1, MDH2, MDM2, MDM4, MDP1, ME2, MED1, MED11, MED13L, MED23, MED29, MED30, MEF2A, MEF2D, MEIOB, MEIS1, MEIS2,
MELTF, MEMO1, MEPCE, MESP2, MEST, MET, METAP1, METRN, METTL21A, METTL23, METTL25, METTL3, METTL4, METTL5, METTL8, METTL9, MEX3B, MFAP3, MFAP4, MFGE8, MFSD1, MFSD11, MFSD12, MGAM, MGME1,
MICAL1, MICAL2, MICALL2, MIDEAS, MIDN, MIF, MIF4GD, MINDY2, MINK1, MIOS, MIR100HG, MIR1185-1, MIR1204, MIR1208, MIR1227, MIR1281, MIR1287, MIR130A, MIR1470, MIR1538, MIR17, MIR17HG, MIR181A2HG, MIR18A, MIR1908
